# Pericyte, Blood vessel

Organism: Mus musculus
Source: CellMarker 2.0
Tissue: Blood vessel
Condition: normal

Marker genes (1):
- Cspg4 (chondroitin sulfate proteoglycan 4): experiment (PMID 30923344)

Cell Ontology: CL:0000669
Papers: Author Correction: Single-cell profiling reveals heterogeneity and functional patterning of GPCR expression in the vascular system. Nature communications 2019 (PMID 30923344)
